# cyclin-dependent protein serine/threonine kinase regulator activity (GO:0016538)

Organism: Caenorhabditis elegans
Source: WormEnrichr library Coexpression Predicted GO Molecular Function 2018
Set type: genes predicted for the term from their co-expression with genes already linked to it

Genes (64):
- act-2 (Actin-2)
- air-1 (Aurora kinase)
- ari-1.4 (Ariadne domain-containing protein;RBR-type E3 ubiquitin transferase)
- bath-41 (BTB and MATH domain-containing protein 41)
- bath-42 (BTB and MATH domain-containing protein 42)
- brc-1 (Breast cancer type 1 susceptibility protein homolog;RING-type E3 ubiquitin transferase BRCA1)
- C01G5.5 (NADP-dependent oxidoreductase domain-containing protein)
- cdc-25.1 (M-phase inducer phosphatase cdc-25.1)
- cdk-1 (Cyclin-dependent kinase 1)
- cdl-1 (Histone RNA hairpin-binding protein)
- cfim-1 (Cleavage and polyadenylation specificity factor subunit 5)
- chk-1 (Serine/threonine-protein kinase chk-1)
- cpna-3 (VWFA domain-containing protein)
- crn-1 (Flap endonuclease 1)
- cyb-2.1 (G2/mitotic-specific cyclin-B)
- cyb-2.2 (Cyclin N-terminal domain-containing protein)
- cyk-4 (Rac GTPase-activating protein 1)
- daf-18 (Phosphatidylinositol 3,4,5-trisphosphate 3-phosphatase and dual-specificity protein phosphatase daf-18)
- dscc-1 (Sister chromatid cohesion protein DCC1)
- dvc-1 (DNA-dependent metalloprotease dvc-1)
- F52B5.2 (Protein kinase domain-containing protein)
- fem-2 (Protein phosphatase fem-2)
- fsn-1 (F-box/SPRY domain-containing protein 1)
- gld-3 (Defective in germ line development protein 3)
- hop-1 (Presenilin hop-1)
- inx-22 (Innexin)
- lag-1 (Suppressor of hairless protein homolog)
- let-49 (Mediator of RNA polymerase II transcription subunit 7)
- lin-54 (CRC domain-containing protein;Protein lin-54)
- mcm-10 (Protein MCM10 homolog)
- mei-1 (Meiotic spindle formation protein mei-1)
- mes-4 (Histone-lysine N-methyltransferase mes-4)
- mex-5 (Zinc finger protein mex-5)
- mex-6 (Zinc finger protein mex-6)
- nse-1 (Phorbol-ester/DAG-type domain-containing protein)
- pal-1 (Homeobox protein pal-1)
- pcn-1 (Proliferating cell nuclear antigen)
- pie-1 (Pharynx and intestine in excess protein 1)
- pig-1 (Maternal embryonic leucine zipper kinase)
- plk-1 (Serine/threonine-protein kinase plk-1)
- pos-1 (RNA-binding protein pos-1)
- puf-6 (Pumilio domain-containing protein 6)
- rad-51 (DNA repair protein RAD51 homolog)
- rae-1 (mRNA export factor rae-1)
- ran-1 (GTP-binding nuclear protein ran-1)
- rfc-3 (Replication factor C subunit 3)
- rpb-3 (DNA-directed RNA polymerase RpoA/D/Rpb3-type domain-containing protein)
- samp-1 (Transmembrane protein 201 homolog)
- scc-1 (Sister chromatid cohesion protein 1)
- ska-1 (SKA complex subunit 1)
- snpc-1.2 (SNAPc (Small Nuclear RNA Activating Complex) homolog)
- spn-4 (RRM domain-containing protein)
- ssup-72 (RNA polymerase II subunit A C-terminal domain phosphatase ssup-72)
- tbp-1 (TATA-box-binding protein)
- tdpt-1 (5'-tyrosyl-DNA phosphodiesterase)
- tsp-12 (Tetraspanin-12)
- ubc-9 (SUMO-conjugating enzyme UBC9)
- unc-59 (Septin)
- unc-61 (Septin;Septin-type G domain-containing protein)
- wdr-4 (tRNA (guanine-N(7)-)-methyltransferase non-catalytic subunit)
- wee-1.3 (Membrane-associated tyrosine- and threonine-specific cdc2-inhibitory kinase wee-1.3)
- zen-4 (Kinesin-like protein)
- zipt-11 (Zinc transporter ZIP11)
- zipt-2.4 (Zinc transporter ZIP3)
